Organism: Mus musculus
Source: PANTHER Pathway, Enrichment Map gene sets
Note: members projected from human orthologs

Genes (39):
Prkcz Plcd4 Plcd1 Htr2c Gnaq Gna14 Gng11 Gng2 Gng7 Gngt2 Plcb1 Gng12 Plcg2 Gng8 Gnb3 Prkcd Prkch Htr2b Prkcg Prkcq Plcz1 Prkcb Plcb3 Prkca Gng3
Plcg1 Gnb1 Htr2a Prkci Gng10 Plce1 Prkce Gnb2 Gna11 Gnb4 Gnb5 Plcb4 Plcb2 Gng4

Pathway: 5HT2 type receptor mediated signaling pathway
Identifier: P04374
